# TG(24:1(15Z)/18:1(9Z)/20:4(8Z,11Z,14Z,17Z))

Organism: Homo sapiens
Source: Harmonizome dataset HMDB Metabolites of Enzymes
Set type: metabolite
Association: protein-metabolite associations by manual literature curation
Measurement: association by literature curation

Genes (34):
- APOA1 (apolipoprotein A1)
- APOA4 (apolipoprotein A4)
- APOA5 (apolipoprotein A5)
- APOB (apolipoprotein B)
- APOC3 (apolipoprotein C3)
- APOE (apolipoprotein E)
- CD36 (CD36 molecule (CD36 blood group))
- CEL (carboxyl ester lipase)
- CES1 (carboxylesterase 1)
- CETP (cholesteryl ester transfer protein)
- CPT1A (carnitine palmitoyltransferase 1A)
- CPT1B (carnitine palmitoyltransferase 1B)
- CPT2 (carnitine palmitoyltransferase 2)
- DGAT1 (diacylglycerol O-acyltransferase 1)
- DGAT2 (diacylglycerol O-acyltransferase 2)
- LIPA (lipase A, lysosomal acid type)
- LIPC (lipase C, hepatic type)
- LIPE (lipase E, hormone sensitive type)
- LIPF (lipase F, gastric type)
- LIPG (lipase G, endothelial type)
- LPL (lipoprotein lipase)
- MGLL (monoglyceride lipase)
- MOGAT1 (monoacylglycerol O-acyltransferase 1)
- MOGAT2 (monoacylglycerol O-acyltransferase 2)
- MOGAT3 (monoacylglycerol O-acyltransferase 3)
- MTTP (microsomal triglyceride transfer protein)
- P4HB (prolyl 4-hydroxylase subunit beta)
- PLB1 (phospholipase B1)
- PNLIP (pancreatic lipase)
- PNLIPRP1 (pancreatic lipase related protein 1)
- PNLIPRP2 (pancreatic lipase related protein 2 (gene/pseudogene))
- PNPLA3 (patatin like domain 3, 1-acylglycerol-3-phosphate O-acyltransferase)
- PNPLA4 (patatin like domain 4, phospholipase and triacylglycerol lipase)
- SLC27A1 (solute carrier family 27 member 1)

Link: http://www.hmdb.ca/metabolites/HMDB52088
